Compound: LB42908
Species: Homo sapiens
Database: Probes & Drugs

Targets (4):
- PGGT1B (protein geranylgeranyltransferase type I subunit beta): biochemical pActivity 4.8
- FNTA (farnesyltransferase, CAAX box, subunit alpha): biochemical pActivity 4.8
- FNTB (farnesyltransferase, CAAX box, subunit beta): biochemical pActivity 8.84
- CYP3A4 (cytochrome P450 family 3 subfamily A member 4): biochemical pActivity 6.98
